Organism: Homo sapiens
Source: Enrichr library DepMap CRISPR GeneDependency CellLines 2023
Set type: genes whose CRISPR knockout reduces the fitness of a cancer cell line
Resource: https://depmap.org/

Genes (587):
AAR2, AASDHPPT, ABHD17A, ACSL4, ADAT3, ADSS2, AGPAT5, AHCYL1, AIFM1, AKR7A3, AKTIP, ALDOC, AMY2A, ANKRD40, ANTXRL, AP4S1, AQP10, ARHGAP11A, ARHGAP19, ARMCX6, ASCC3, ATIC, ATP23, ATP5ME, ATP5MG,
ATP5MGL, ATP5PO, ATXN10, AURKAIP1, BAP1, BAZ1B, BCAP31, BCS1L, BEND6, BET1, BIRC2, BIRC6, BMF, BNIP2, BRAT1, BRCA2, BSG, BTAF1, C14orf39, C1QBP, C5orf15, C9orf78, CACYBP, CAD, CAMLG,
CASC3, CAST, CCDC137, CCDC74B, CD177, CD2BP2, CDCA3, CDCP2, CDIN1, CENPO, CEP131, CFDP1, CHCHD3, CHD8, CHKA, CHTF8, CIRSR, CKS2, CLPB, CLUH, CNIH1, CNIH4, CNN2, COA5, COA6,
COASY, COG2, COG7, COIL, COQ10B, COQ2, COQ5, COX19, COX4I1, COX5B, COX6B1, COX6C, COX8A, COXFA4, COXFA4L2, CREBBP, CRIPT, CRYGD, CS, CSN2, CTNNA1, CTNNB1, CWF19L1, CYB5B, CYB5R4,
CYC1, DARS2, DCP2, DDX1, DDX28, DEFB128, DEFB129, DELE1, DEPDC1, DERL2, DHODH, DHX35, DHX40, DIDO1, DIS3L, DLD, DMAC1, DMAC2, DNAI4, DNAJA1, DNAJA2, DNAJB6, DNLZ, DPH1, DPY19L2,
DPY30, DRAP1, DRICH1, DROSHA, DSTN, DUXA, DYDC1, EBPL, EDC4, EEF1A1, EEF1E1, EEFSEC, EIF5AL1, EIF5B, ELOF1, EMC1, EMC2, EMC4, ENO1, ENSA, EPCAM, ERAL1, FAF2, FAM120A, FAM168A,
FAM25A, FAM50A, FANCM, FAR2, FARS2, FASN, FBLIM1, FBXO42, FCER1A, FCGR1A, FCHO2, FKBPL, FPGS, GADD45GIP1, GART, GATAD2A, GATC, GFM1, GGA3, GGT1, GLRX3, GLRX5, GML, GMNN, GNAQ,
GON4L, GOT2, GPAT2, GPATCH1, GPI, GRAP, GSK3B, GTPBP8, GTSE1, H2BC26, H3-3B, H4C1, HARS2, HCFC1R1, HDIP1, HEMK2, HEXIM1, HK2, HMBS, HNRNPA1, HNRNPA1L2, HNRNPA2B1, HSD17B10, HSF1, HSPA4,
HTRA2, HUS1, ICE2, IFITM2, IL1A, IMMT, IMPDH2, INTS10, INTS13, INTS14, INTS15, INTS4, ISCA1, ISYNA1, JPT1, KATNB1, KCTD10, KCTD5, KCTD9, KDELR1, KDM4C, KDM8, KEAP1, KIAA2013, KIFBP,
KLHL12, KMT2D, KNTC1, KRAS, KRT31, KRTAP10-9, KRTAP21-1, KRTAP4-5, KRTAP5-1, KRTAP5-3, KRTAP9-6, LAGE3, LARS2, LCE1B, LCE1F, LCE2C, LENG1, LGALS9, LIAS, LLPH, LSM12, LTAP1, LTB4R, LYRM7, MALL,
MANF, MAP1LC3B2, MAPK1IP1L, MBTPS2, MCMBP, MDM2, MED19, MED24, MED7, MEN1, METTL1, METTL15, METTL17, METTL23, MICOS10, MICOS13, MIMS1, MIPEP, MIX23, MLX, MMGT1, MRE11, MRM2, MRM3, MRPL1,
MRPL11, MRPL12, MRPL14, MRPL15, MRPL16, MRPL17, MRPL18, MRPL19, MRPL2, MRPL20, MRPL23, MRPL24, MRPL28, MRPL40, MRPL42, MRPL44, MRPL46, MRPL47, MRPL48, MRPL50, MRPL51, MRPL54, MRPL58, MRPL9, MRPS15,
MRPS17, MRPS18B, MRPS25, MRPS26, MRPS27, MRPS28, MRPS30, MRPS35, MRPS6, MRPS7, MRPS9, MSL1, MTCH2, MTHFD1, MTRF1, MTX1, MTX2, MYBL2, NACA2, NAMPT, NARS2, NCDN, NCOA4, NDUFA1, NDUFA12,
NDUFA13, NDUFA2, NDUFA3, NDUFA5, NDUFA6, NDUFA8, NDUFA9, NDUFAF3, NDUFAF6, NDUFB1, NDUFB11, NDUFB2, NDUFB4, NDUFB5, NDUFB6, NDUFB8, NDUFC1, NDUFS1, NDUFS2, NDUFS3, NDUFS7, NDUFV1, NF1, NFKBIE, NFRKB,
NFU1, NGRN, NIPBL, NISCH, NOA1, NPM1, NR2C2AP, NRAS, NSMCE1, NSMCE2, NSUN4, NUDT16L1, NXT1, ORC3, PAIP1, PALB2, PARL, PARN, PARS2, PCYT2, PDE12, PDSS1, PDXDC1, PEX1, PEX6,
PFAS, PGP, PIGH, PIK3CA, PITRM1, PLAC8, PLAC9, PLEC, PLEKHM1, PNISR, PNKP, PNRC2, POLD4, POLG2, POLQ, POLR1G, POLR3G, POM121, PPP1R14D, PPP1R1A, PPP3CB, PPP4R3A, PPP6C, PPP6R3, PPY,
PQBP1, PRCC, PRDM10, PRKACA, PRKRIP1, PRORP, PRR11, PRUNE1, PSME2, PTAR1, PTBP1, PTCD1, PTGES3, PTMS, PTRH2, PTTG1, PYURF, QRSL1, RAB1A, RAB6A, RAC3, RAD51B, RAD54L2, RAP1A, RARS2,
RBIS, RBM10, RBM18, RCC1L, RFK, RICTOR, RNASEH2A, RNASEH2C, RNASEK, RPE65, RPIA, RPL13A, RPL15, RPL21, RPL23A, RPL35A, RPL36A, RPL6, RPL7L1, RPP25L, RPRD1B, RPS10, RPS2, RPSA, RPUSD3,
RPUSD4, RRN3, RSPH9, RTRAF, SACK1D, SAP130, SAT2, SCG5, SCNM1, SDHAF2, SDHB, SEC23B, SEC23IP, SELENOK, SELENOP, SERINC4, SFR1, SHLD2, SIGLEC11, SLC16A1, SLC25A33, SLC25A38, SLC2A14, SLC30A9, SLC31A1,
SLC39A10, SLC4A7, SLC7A1, SLC7A5, SMG1, SMG8, SMIM3, SMPD4, SMS, SNRNP48, SNRPA, SNRPD3, SNTA1, SPAG5, SPINT1, SPRED2, SPRING1, SPRR1B, SPTSSA, SREBF1, SRRM2, SSBP1, SSX1, STARD7, STEEP1,
STOML2, TACC3, TADA2B, TAF1D, TAF6L, TAFAZZIN, TAX1BP1, TBC1D28, TCERG1, TDG, TEN1, TFB1M, TFG, THAP5, TIMM17A, TIMM50, TIMM8A, TIMM8B, TIMMDC1, TKT, TLCD1, TMEM11, TMX2, TNPO1, TOX4,
TRAF2, TRAPPC2L, TRUB2, TSEN15, TSEN34, TSFM, TSLIG3B, TUFM, TWNK, UBA6, UBE2O, UBE2Z, UBIAD1, UGT2A3, UMOD, UMPS, UNC5CL, UQCC1, UQCRQ, USE1, VDAC2, VEZT, VPS54, WAC, WARS2,
WASF2, WDR36, WDR4, WDR70, WDR73, WDR83OS, XAGE3, XRCC2, YAP1, YIPF3, YLPM1, YME1L1, YTHDF2, ZBTB12, ZC3H3, ZCWPW2, ZFAT, ZFC3H1, ZFP36L2, ZFP69, ZKSCAN5, ZMYND8, ZNF143, ZNF273, ZNF318,
ZNF486, ZNF559, ZNF658, ZNF730, ZNF814, ZNF83, ZNF878, ZNF91, ZNHIT1, ZNRD2, ZP3, ZWILCH

Gene set: HCT-15
